Factor: nhr-28 (Nuclear hormone receptor family member nhr-28)
Species: Caenorhabditis elegans
Database: ChIP-Atlas target genes
Method: ChIP-seq peaks within 1 kb of the transcription start site, averaged over public experiments; at most 1,000 genes are listed

Genes ranked by mean peak score (1000):
ugt-64, ugt-58, cyp-33A1, nhr-256, nhr-87, nhr-146, F59B1.8, daf-22, Y105C5B.5, nhr-178, rab-14, nipi-3, C26H9A.3, iff-2, F54C9.14, nhr-237, tasp-1, rnf-113, K01G5.10, ugt-8, ife-1, acaa-2, ugt-49, C55C3.8, Y57G11C.8,
Y73C8B.9, Y73C8B.3, nhr-202, nhr-201, srbc-59, R09E12.9, nhr-142, F44E7.9, ugt-9, ugt-11, trm-2A, adh-5, C52E2.3, C52E2.2, F36A2.7, smgl-1, rpl-3, Y80D4G.2, rpl-15, K11H12.8, K11H12.1, lgc-57, gbh-1, aagr-2, mog-4,
dhs-9, ugt-63, ech-1.2, C39E9.7, F39E9.14, F10D2.8, puf-9, atat-2, rpl-35, nstp-2, gst-33, clec-72, clec-9, cytb-5.1, frm-5.2, spcs-3, K12H4.6, K12H4.5, K12H4.3, cest-10, T13B5.9, gba-2, aco-1, Y62E10A.3, C42D4.13,
srlf-7, acr-17, F53E10.1, rps-13, nfx-1, srv-21, ugt-34, tut-2, rmd-2, nhr-238, cdc-48.1, C06A1.6, R08F11.1, ucr-2.1, nmat-1, nhr-86, semo-1, nhr-22, gcy-33, cpr-9, cyp-34A9, cest-4, srz-62, wdr-23, unc-43,
alh-5, nipa-1, trf-2, F53B2.8, C29F3.7, gpap-1, scpr-1, W09C5.12, osgn-1, plpp-1.2, cyp-33C5, F25D1.5, sym-4, cyp-33C7, cyp-33C6, acs-13, C37H5.13, ugt-20, mmcm-1, crh-1, acdh-11, ska-3, rps-12, rps-20, ekl-4,
Y105E8A.14, cyp-37B1, nhr-16, his-37, C50F4.6, set-21, rpl-7A, rpl-18A, cyc-2.1, Y17G9B.5, pbs-6, C02F5.12, ZK742.3, K08D8.6, K08D8.1, vem-1, acl-6, F08F3.8, snrp-40.1, F08G12.3, pals-31, F48G7.10, F53A2.9, T24E12.13, taap-1,
spp-8, nhr-104, gbh-2, R11E3.1, cpr-3, cpt-2, str-7, cth-1, prx-13, lsm-4, ada-2, drr-1, bcmo-1, npa-1, Y71F9B.1, nssp-53, C03B1.13, epg-9, F22B8.7, gst-5, gskl-1, nhr-79, acs-2, C08D8.1, rpl-12,
lin-54, nhr-109, pgm-1, T04F8.2, wip-1, larp-1, cest-33, cyp-29A2, C02D5.4, osta-3, serp-1.1, W01A11.1, nhr-58, ins-13, clec-78, cts-1, ugt-33, C06E4.3, mfsd-13.2, Y53G8AL.3, F48F7.5, F16G10.6, B0252.5, B0252.1, pho-9,
ttr-37, Y47D3A.20, acox-1.2, acox-1.1, Y87G2A.2, prx-1, Y57G11C.1130, mgrn-1, zip-2, ceeh-1, Y53F4B.39, set-16, drr-2, cisd-1, fbxc-30, fbxc-29, F16G10.14, clec-258, zip-1, Y87G2A.18, Y87G2A.1, tag-340, nhl-2, malt-1, ceh-38,
kola-4, cyn-7, bath-36, fbxb-58, dhs-28, swt-7, dhs-8, cest-25, nhr-68, ZK1248.17, H41C03.3, H12C20.7, rga-8, Y34B4A.2, zip-3, bigr-1, rps-19, hsr-9, F17E5.2, cyp-33C8, trap-2, ile-2, ckb-4, plpp-1.3, nhr-206,
gtnt-38, nhr-121, sre-47, cox-5A, rps-3A, ifet-1, sec-61.G, F32D8.7, F32D8.13, lys-8, K08F11.1, acbp-1, imb-3, inx-13, ZK250.2, clc-23, gst-42, D1053.2, Y39E4B.6, sur-7, erm-1, rml-1, F17H10.1, eef-1G, ctf-4,
sod-1, decr-1.1, srz-32, taf-5, F30F8.5, srr-4, wshc-2, rpn-3, hsp-110, tbc-14, slrp-1, cyp-29A3, nspg-9, C18B12.4, Y57A10A.14, Y57A10A.13, plrg-1, B0303.7, F19C6.5, tba-2, C47B2.2, nhr-80, H10E21.1, scl-2, C17F4.7,
ugt-46, B0310.6, hadb-1, asns-2, ugt-21, mig-5, cct-1, ugt-12, T19H12.2, T09F3.4, fkh-7, miz-1, vps-25, B0495.7, Y18D10A.4, acs-7, Y71A12B.12, nhr-291, bcmo-2, Y58A7A.3, F53C3.1, smim-14, ugt-26, R05H10.1, Y19D2B.2,
ppm-2, akt-2, B0511.11, nlp-4, exos-3, F59C6.18, rpl-37A, dhs-23, cnnm-2, bop-1, R04E5.9, pde-6, rps-28, Y41D4B.4, vha-8, R03A10.5, C17H12.2, bet-2, sem-5, egg-5, drap-1, aagr-3, nlt-1, ZK892.3, vha-12,
C08F8.9, ret-1, ins-39, C06E4.6, alh-10, F16F9.4, T27A8.7, Y39B6A.5, R12C12.9, zip-9, gtnt-43, F17C11.26, F35E8.10, ZK228.3, Y19D10A.8, F56A4.10, oac-14, moc-1, alh-1, B0272.3, vig-1, fbxa-75, dgat-2, arrd-19, F35F10.1,
srh-246, epn-1, F17C11.4, cdk-7, ttr-45, smd-1, T15B7.8, cdr-1, ant-1.2, C06B3.7, C06B3.6, pgp-3, ugt-41, srh-83, vpat-1, frm-10, aak-2, dhs-18, mdt-27, nhx-8, C40H1.8, idh-1, Y66H1A.5, B0272.4, cox-6B,
nduc-2, Y71H2AM.20, tos-1, K07B1.4, tim-1, lipl-5, Y75B8A.23, T28B8.1, R10A10.1, ttr-41, F41C3.7, C07D8.6, ttm-5, clec-210, math-3, F36H5.14, F21C10.10, Y39B6A.43, pdi-6, ugtp-1, sma-2, rfc-4, eef-1A.1, cbp-1, spc-1,
C49A9.6, ugt-62, nhr-135, irg-5, nhr-107, Y53F4B.23, skn-1, hipr-1, ergi-3, eif-3.J, F26F12.3, C03A7.13, gcy-9, dpy-23, inx-16, inx-15, twk-33, rpa-2, M01E5.3, nhr-92, eelo-2, aex-4, nhr-35, mcrs-1, atp-1,
mdt-6, Y57E12AL.6, Y57E12AL.1, rpl-11.2, pud-2.2, pud-2.1, pud-1.2, pud-1.1, uda-1, srh-282, sma-10, ZC506.1, Y53G8B.2, vps-39, xbx-9, dhs-21, lgg-2, C29F7.3, clec-47, sucl-1, Y51B9A.5, vdac-1, R05G6.5, hsp-1, clec-196,
scav-6, oac-3, cyp-35C1, Y52B11A.20, srh-2, nhr-97, mbk-1, R13A5.7, F40E3.3, C24B9.3, C09G9.1, mans-3, hsp-3, C15H9.5, nrde-2, atad-3, K09C4.4, rps-15, rab-7, nhr-205, mex-1, W03C9.5, F36A2.9, cyp-33C4, met-1,
C43E11.12, fut-2, EGAP9.4, prx-6, ZK550.6, F31E8.4, F26D10.13, nhr-57, vps-51, lin-35, gfi-1, fat-4, W03D8.2, F49E2.5, gmeb-1, nhr-40, T03G6.7, seip-1, R02D5.3, R02D5.10, let-526, K02F3.2, nta-1, T28C12.15, atfs-1,
F39D8.3, F02E9.5, clec-265, ztf-7, tba-1, pqn-51, nas-29, cox-5B, K11D12.14, F58A6.1, ugt-50, Y38C1AA.1, sptl-3, nhr-8, mrps-24, emc-6, ugt-2, paqr-1, C27C12.4, C27C12.1, bbln-1, esyt-2, F28C1.3, fbxa-14, AC3.5,
rpl-10a, Y71F9AL.9, nfm-1, anmt-2, hrg-1, F14F9.4, F22E5.17, tra-3, dld-1, T21H3.1, H28G03.2, trap-3, sec-61.B, scav-5, fmo-2, lro-1, C40H1.7, mif-4, ipla-6, srx-21, pgp-2, fbxa-72, vha-1, sqv-3, gsy-1,
cgt-2, C33G3.4, rps-15A, polh-1, F53A3.7, ctg-2, E01G4.3, B0507.3, C04C11.25, F28C10.3, lbp-3, Y43F8B.20, Y20F4.8, W07E11.1, T16G1.6, tir-1, soem-1, C17C3.1, ire-1, H05C05.1, unc-112, F44E5.4, selt-1.1, Y43F8B.23, stc-1,
rps-23, rpl-31, ifp-1, dpm-3, sac-2, F54C9.3, B0395.3, uggt-1, elo-9, vps-32.1, nhr-59, nhr-228, icd-1, fbxa-137, C56C10.7, eef-1A.2, acp-5, spat-2, gst-7, C54D10.13, nhr-69, B0303.4, nduf-2.2, hprt-1, dlc-1,
Y105E8B.6, pole-3, C43G2.3, ugt-39, sri-5, rsr-1, cmtr-1, F10D2.10, maoc-1, etr-1, acdh-12, C46F11.4, abhd-3.2, saeg-1, chd-7, C50A2.3, usp-14, cnk-1, aakg-5, ckc-1, klp-6, chil-23, C29F7.2, tba-4, pkc-3,
nhr-55, F53A9.6, cyp-35B1, atp-3, F27C1.2, glr-6, ctl-1, rab-18, par-2, kbp-4, hrg-11.2, cyp-13A5, sur-5, daf-14, rps-4, dnj-5, Y43B11AR.3, cyp-33E2, F42A9.17, snx-14, cebp-1, F46H5.2, nhr-161, xbp-1, spe-46,
hgo-1, elo-6, B0284.3, eor-2, ZK1290.14, ZK1290.10, nhr-49, dhs-14, T05E7.1, egas-1, T16G1.7, ZK470.2, nhr-48, M01H9.4, M01H9.10, T28C6.8, F57B1.6, C06B8.7, F44F4.3, daf-3, madf-8, gsr-1, nhr-1, ipla-1, acdh-7,
lact-5, F13C5.2, ZC13.1, C52E2.5, C52E2.4, F20G2.3, lin-49, C09B7.2, Y59A8B.24, F07H5.13, sptf-2, haf-9, zip-5, ugt-51, cgh-1, C07H6.9, sap-140, fbp-1, sft-4, eef-2, clsp-1, Y105C5A.13, Y105C5A.12, T24D3.2, myrf-2,
fbxa-134, T25E12.14, F47H4.2, C52B11.5, ntl-2.1, ges-1, col-72, Y56A3A.33, clec-172, immt-1, dpy-27, T23B5.3, swt-6, R10D12.8, C44C10.11, K04F10.1, fbxa-138, Y82E9BR.5, R07E3.4, hpo-13, frm-4, act-5, W06B4.2, plc-3, C06E1.7,
nhr-131, dnj-13, F54D5.9, taf-12, srh-166, ets-10, Y38H6C.24, nhr-119, nhr-28, cyp-35A5, alh-8, W01C8.5, sri-39, pkhm-2, F33H12.7, ctl-2, asm-2, nspg-7.1, F54F2.6, gst-44, glp-4, nhr-130, tag-52, math-26, kynu-1,
nra-3, vha-3, vha-11, rsp-2, rsp-1, hsp-25, Y51F10.7, Y38F2AL.12, pals-24, pals-23, nhr-176, F40B5.2, wee-1.3, ipla-3, Y53C12A.6, Y53C12A.11, F20D1.3, sir-2.2, mig-38, acdh-9, F40F11.3, F28A10.13, C39H7.4, clec-170, F38A1.13,
strl-1, cey-1, ccch-1, bag-1, M02D8.3, rnst-2, jun-1, gcst-1, C16D2.1, srg-26, pfd-1, nhr-207, F01G4.6, exo-1, epc-1, Y111B2A.12, rps-16, mut-15, glit-1, fib-1, dnj-14, C53B4.3, Y54F10AM.8, Y54F10AM.6, C15H9.4,
pmr-1, cec-1, cpz-1, T12G3.4, T12G3.2, C49F5.13, adh-1, adk-1, T26C12.1, nit-1, myo-2, metl-6, ife-2, cdf-2, asp-19, mrps-7, gar-2, ekl-5, Y57G11C.3, F47D12.9, nhr-56, rps-10, F18E3.11, tmem-39, srh-76,
nhr-108, fmo-5, R02D5.9, R02D5.4, usp-4, cav-2, Y56A3A.7, micu-3, F45D11.15, wwp-1, rpl-28, mrpl-49, icd-2, cpr-4, zfyv-19, F55H12.7, fust-1, cka-2, scav-1, pnk-1, F12A10.1, fkh-9, asm-3, W03G1.2, sma-3,
T22F3.10, gtnt-42, hum-8, rga-1, aars-1, hmg-1.2, gst-13, kgb-1, cyp-29A4, T07A9.12, nra-2, lin-53, jtr-1, Y77E11A.7, F48A11.4, hphd-1, tbb-1, sfxn-1.5, rib-2, let-70, klc-1, atg-7, lin-9, T01D1.4, apm-1,
aprt-1, F55A12.5, C05C10.3, ugt-24, egl-4, ZK1053.2, mrps-31, ZK185.3, kola-5, sgca-1, mcu-1, epg-7, alfa-1, ZC328.3, C35B8.3, lon-2, tax-6, ltah-1.2, grl-28, T24A6.20, R04B5.5, nhr-47, dnj-19, T06C12.12, C03H12.1,
zip-12, cup-14, Y75B8A.63, F27E5.9, dnj-20, C06B8.2, rpsa-1, rbg-3, hpd-1, B0393.8, dhrs-4, Y48G8AL.13, F17A9.5, pkc-2, W05H12.4, C01A2.1, slc-25A37, metl-1, lsm-6, T21D12.7, ppm-1.A, sco-1, amt-4, C01F1.6, rml-4,
wts-1, T20F10.2, prp-19, emb-1, K10D2.5, mekk-3, F42G4.5, mrp-3, gmps-1, cap-2, cpsf-1, pmp-5, scpl-3, nhr-212, lipl-2, cct-8, Y55F3AR.2, mel-26, hsp-60, fat-3, Y22D7AL.10, math-41, K02A6.3, F56C9.10, spin-1,
pab-2, wdr-54, sec-15, cyp-33E3, C28G1.2, srh-251, pgph-3, pgph-2, pgp-1, T22C1.11, sar-1, ntl-11, snt-2, rps-29, ZK1320.9, Y47H10A.4, nfki-1, mai-2, B0546.4, npp-20, mtm-3, F45D11.16, lsy-12, fbxa-69, cas-1
